Leptospirosis
Homo sapiens, Enrichr library DisGeNET

Set type: genes associated with a disease
Resource: https://www.disgenet.org

Genes (14):
- LAMB1 (laminin subunit beta 1)
- IL12RB1 (interleukin 12 receptor subunit beta 1)
- MAT1A (methionine adenosyltransferase 1A)
- ACHE (acetylcholinesterase (Yt blood group))
- IL1B (interleukin 1 beta)
- BCHE (butyrylcholinesterase)
- CISH (cytokine inducible SH2 containing protein)
- CST9 (cystatin 9)
- ADA (adenosine deaminase)
- TLR2 (toll like receptor 2)
- SELE (selectin E)
- TNF (tumor necrosis factor)
- ACAT1 (acetyl-CoA acetyltransferase 1)
- ICAM1 (intercellular adhesion molecule 1)
